Organism: Saccharomyces cerevisiae
Source: YeastEnrichr library WikiPathways 2018
Set type: genes taking part in a curated pathway

Genes (15):
- AYR1 (acylglycerone-phosphate reductase)
- CDS1 (phosphatidate cytidylyltransferase)
- CHO1 (CDP-diacylglycerol-serine O-phosphatidyltransferase)
- CHO2 (phosphatidylethanolamine N-methyltransferase)
- CPT1 (diacylglycerol cholinephosphotransferase)
- CRD1 (cardiolipin synthase)
- GPT2 (bifunctional glycerol-3-phosphate/glycerone-phosphate O-acyltransferase GPT2)
- LPP1 (phosphatidate phosphatase LPP1)
- OPI3 (bifunctional phosphatidyl-N-methylethanolamine N-methyltransferase/phosphatidyl-N-dimethylethanolamine N-methyltransferase)
- PAH1 (phosphatidate phosphatase PAH1)
- PGS1 (CDP-diacylglycerol--glycerol-3-phosphate 3-phosphatidyltransferase)
- PSD1 (phosphatidylserine decarboxylase 1)
- PSD2 (phosphatidylserine decarboxylase 2)
- SCT1 (bifunctional glycerol-3-phosphate/glycerone-phosphate O-acyltransferase SCT1)
- SLC1 (1-acylglycerol-3-phosphate O-acyltransferase SLC1)

Gene set: Phosphatidic Acid and Phospholipid Biosynthesis WP472
